bilateral generalized polymicrogyria
Homo sapiens, Rat Genome Database disease ontology annotations

A polymicrogyria that is characterized severe intellectual disability, problems with movement, and seizures and that affects the entire brain.

Identifier: DOID:0080920
Parent terms: is a polymicrogyria
Evidence codes: IAGP association of genotype and phenotype

Genes annotated directly (1):
- DDX3X (DEAD-box helicase 3 X-linked): IAGP from ClinVar PMID:25741868
